NCIH23_LUNG
Homo sapiens, Harmonizome dataset CCLE Cell Line Proteomics

Lung Adenocarcinoma cell line (Cancer Cell Line Encyclopedia)

Link: https://depmap.org/portal/cell_line/NCIH23_LUNG
Set type: cell line
Association: gene-cell line associations by differential expression of genes across cell lines
Measurement: protein expression by mass spectrometry

Genes (319):
TUSC3, DHFR2, NKX2-1, ITGA7, LAMTOR5, GARRE1, PRKAB1, EREG, MVB12B, ULK1, TMEM126B, RTN4, ADCY9, ARAF, NIPSNAP3A, POLE2, GUF1, MAPK3, BABAM2, ATXN7L3B, TMX4, MEN1, RCSD1, CORO2A, MRPS6,
MBTPS1, RMDN1, TMEM192, LY75, SUCO, FER, WDR53, SPAG1, NCEH1, HLA-DRA, BTD, UBTD1, POLB, PCBP4, RAB9A, FGFR1, TBC1D15, BDH1, RPLP0, SP100, LPIN2, ENPP4, ATG5, C3orf38, CABIN1,
SERPINB3, SNAP25, ALDH1A3, LGALS3BP, POLR3G, DOCK4, APBA1, CCDC90B, GINS2, BICRA, SDHC, PPP1R11, PCGF1, ZNF629, CEP78, BEND5, B3GALT6, ACSS1, PPFIBP1, SERPINB1, TXN2, GLG1, DBNL, PSMD1, STOML2,
BORCS5, AGTRAP, FHIT, EEF1D, SH3KBP1, RAI14, ZNF618, AHSA1, FAF2, RPL24, LRRC20, BTK, FYRD1, FIG4, DDIT3, STXBP6, B4GALT7, KCTD9, CMAS, YIPF5, CHERP, NOP14, GUK1, RSRC2, RBFA,
TXNRD1, ZNF639, MYO1C, LRP11, DSTN, ALDH16A1, CTBS, SULT1A1, NOB1, NDUFAF2, MPRIP, HDHD3, ARHGEF40, PTPN3, UBOX5, CNST, GINS1, CCNL2, AP3S2, SLC27A1, SYTL1, RNF114, HSPH1, COG8, GGPS1,
C18orf32, NDRG2, PREB, MAPK7, HLA-B, TSFM, ATRN, BAZ1A, LARP4B, IFRD1, CCPG1, STAMBPL1, GUSB, ERICH1, AMH, RBM47, FYN, TRMT10C, SUMF1, RP2, RPS13, STRIP1, CDK2, RPS19, RASSF1,
ATP5ME, ENO2, ST6GAL1, DLST, TBC1D22A, KRAS, MID2, CGN, SLC27A2, FAM114A2, CEP83, SUSD2, EPRS1, ESCO2, AFG1L, GGA2, BLOC1S4, TBC1D9B, GMPPB, CDC42, CIAO1, DDHD2, NUDT5, PCCB, MYDGF,
N4BP2L2, COX6A1, TP53INP2, MOGS, E2F5, DEK, F11R, ALDH1L2, CPNE3, SP4, HTATSF1, ATAD2B, PSMB6, SNRPA1, BTN3A2, BCCIP, DDX19B, EXOSC10, IFT70A, ST13, PARD3, SELENBP1, DNAJC12, ABCF2, BORCS7,
ACSL3, DDX24, ITFG2, DCP1A, DTD1, DIABLO, LZTFL1, CAND2, APOBEC3D, PVR, SORBS1, TAX1BP3, NELL2, SDHAF2, FYTTD1, MRM3, WIPF2, MGAM, ADSS1, RNF145, ADRM1, APBB1IP, ANKRD54, SLC9A7, CDC7,
SRSF3, UGT1A6, MSH2, KIAA0513, FXR2, TM9SF4, FAAH, LYPLA1, GCK, RPS11, RPF2, ATP7A, SLC52A1, SIRPA, ZFYVE26, TRIP13, ATF6, LRRC14, MATR3, PPP6R3, ADSS2, TFPT, LRPAP1, GLCCI1, HAGHL,
CNTLN, AKR1C2, ARF6, GTF2A1, GTPBP1, MITD1, RAB9B, SYMPK, SETD1A, AARSD1, HNRNPH3, MPHOSPH6, DCPS, SP2, GTF2H3, SFT2D3, RCOR1, CAPZB, C3, GPC4, SVIL, WIZ, GSTA5, DHRS13, C2CD3,
STAMBP, STX6, NCOA2, DIMT1, TBCD, RABL2B, WASF1, DHX8, ENDOG, DNPEP, SYNPO, KCNAB2, PDP1, ZNF771, ATP13A3, GLUD2, NRG1, CES1, LANCL1, RAB25, PRPSAP1, WDR19, SYT7, ACTL6A, GOLIM4,
AHCYL2, CEP152, FUBP1, WDR91, TCEAL5, GNG2, C1orf116, MRPS17, EEF1A1, CDS2, CLMN, GTPBP10, RYR1, OSTM1, CRELD1, EPHA5, PRDM2, HID1, PREP
